Organism: Homo sapiens
Source: ChEA3 tissue library, adipose
Content: genes co-expressed with the factor in samples of this tissue

Co-expressed genes (300):
OR7D4 OR51A2 RP11-313I2.10 OR7E160P OR8A1 OR2M3 OR5M6P PRR23A KCTD9P3 PRR13P7 NF1P9 OR8U1 MTND4P1 CAPNS1P1 SERBP1P4 RP11-453D16.2 MTND6P15 KRTAP26-1 ACTR3BP2 RP13-238N7.2 STARP1 RP11-1E11.2 OR52J3 GOLGA6B OR2L8
RP11-186O14.7 OR2W1 NAP1L4P2 RP11-451O13.1 OR4K3 MTCYBP19 MTND1P28 OR2L6P TMCC1P1 MTND2P12 CACNG3 OR52E2 MTCO2P9 OR51L1 GABRA1 MTATP6P4 MTND6P19 NPM1P28 OR5L2 FRG2LP OR52X1P LELP1 RP11-629O19.1 HNF4GP1 OR5F2P
MTND2P33 OR1D5 RP11-424E7.6 MTCYBP31 OR52J1P OR10T1P MRPS33P4 OR8K3 RP5-961K14.2 DSCAM OR7E8P HNRNPA3P8 MTCYBP16 MTND5P27 DNAJA1P4 RP3-452M16.1 USP17L9P OR8S1 AC073072.6 GARIN2 MTATP6P17 RP11-339B9.1 RP11-956J14.2 OTOL1 OR4A8
TPM3P8 RP11-208P4.1 MTCO3P45 OR7E163P GRPEL2P1 ELL2P3 CHST9 VN1R9P MTND5P3 AC111200.2 OR4D1 OR7A3P RP11-234B24.5 ANKRD30B HNRNPH3P1 AC004987.9 ZNF804B CTD-2302A16.2 RP11-51L5.1 NEFMP1 OR7E96P GPX5 MTND5P23 OR7E103P MTCO3P31
PABPC1P8 PRSS59P OR4F13P OTUD6A SPATA31D2P RP11-232L2.1 MTND4P5 OR5B17 AC005176.2 TRBV7-1 RP11-173M1.3 RP11-432M8.13 MARCHF11 OR2B8 HNRNPCP9 OR7E106P OR5AP2 COL6A5 TRBVA ADGRG4 ZNF479 MTCYBP11 OR4A2P OR10A5 FUT9
RP11-1003J3.1 OR2G1P HTR3D RP11-154D9.1 OR5M13P RP1-232L22__A.1 MTND5P13 RP11-93I21.2 OR2T33 ABC7-481722F1.1 POU3F4 SLC6A5 RP11-1217F2.9 OR6C6 DMP1 MTND2P7 OR5I1 OR4S1 RP11-231P20.2 OR5B2 RP11-107P7.6 AC062016.2 PRR27 PYHIN5P TUBB4BP6
RP11-744K17.8 WNT9B HYAL4 HNRNPA1P22 PRNT H2AC1 PBOV1 OR13F1 MORC4 BOLL BNIP3P2 OR2AJ1 GSG1 MTND5P19 IARS2P1 AMY1C ARSH CTC-539A10.7 NR1I3 MTCYBP28 BCL2L15 RP11-294C11.10 FUT3 RP11-153M7.3 VSIG1
SERPINA7 SMR3B XAGE5 CNTNAP5 CYP4A22 ANKRD26P2 AC062016.1 CCDC150 OR6C64P CLNK SNTN RP11-56P9.11 MTND2P2 SLC9A4 HNRNPA3P10 OR8B3 MAGEB16 RP11-624J6.2 GNRHR2 BTNL2 AC126365.1 RIPPLY2 ELMOD1 RP11-93M12.1 GARIN3P1
ANKRD62 EIF4BP4 OR2J3 KIR2DS5 ST13P6 RP11-702C7.2 CA6 C4orf36 MTCO1P11 CBLL2 RP4-552O12.1 HNRNPA3P13 OR10C1 ORC4 HCN1 CLLU1 PSMC1P12 OR52E8 AC006262.11 DGKB E2F3P2 DAND5 PRR23B PARP15 RNF223
RP11-249L12.1 HMGB1P42 MTCO3P35 MTND4P8 AC005086.2 MTCYBP13 PRAMEF33 HERC2P5 HERC2P8 OR9G9 TERB1 MTND5P30 OR6B3 NLRP13 ADAM3A OPHN1 ACBD7 FTO PSMC1P6 OR11J2P RP11-347J14.4 KRTAP19-5 OFD1P17 NXPE1 RP11-56P9.10
CXorf66 ADAM29 RP11-331G2.6 HAMP OR2AG1 RP11-316M21.9 DMBT1L1 MTND4P2 CYP2B7P TBX10 CFAP54 NOTCH2P1 ABCF2P2 HTR1E RPS26P30 MTND5P1 RP11-167P22.5 TXNDC8 GRM1 ADAMTSL3 OR4R3P DCDC1 CYSLTR1 CYP3A43 IL17A
FMO10P RPL21P122 SLC24A5 TDRD12 TBC1D8B MOBP OR1AB1P RP11-618I10.2 OR4T1P KRTAP13-5P SULT1B1 OR4C10P TCF23 OR2T6 SLCO1A2 OR11G2 ELL2P2 OR7E94P AC125634.1 OPALIN TMEM45A SLC26A8 OPN5 MTCO1P9 RP1-274L7.4

Transcription factor: NEUROD4 (neuronal differentiation 4)
